# H3K27me3_Adult Liver

Organism: Homo sapiens
Source: Harmonizome dataset Roadmap Epigenomics Histone Modification Site Profiles
Set type: histone modification site profile
Association: gene-histone modification site profile associations by modification of histone near gene in cell or tissue
Measurement: histone DNA-binding by ChIP-seq

Genes (435):
ADAM2, CPLX4, NAP1L6P, CCDC63, SHCBP1, CLVS2, TSPAN1, MIR3690, TMEFF1, LOC285768, ZNF663P, CRYAB, LINC03103, CCDC180, PADI1, PCA3, SULT4A1, CASP14, XKR5, GPR3, KRT27, CACNB2, WNT8B, MUSK, MIR548F4,
CD1C, PLAT, LOC375196, OR1F2P, TMEM213, ANXA2P2, DNAH8, ARTN, PLPPR4, IL24, GCOM1, FGF9, MIR4318, ERG, PKD2L2, PRKAA2, RGS4, CFAP47, LACRT, CNBD1, TPM3, SCEL, ADAM5, MIR3201, ASNS,
HMGCLL1, SLC22A8, LOC646214, FLJ33581, DCD, PTGS1, MFSD6L, CR1, PLAC9, MIR4708, OR4Q3, ABI3, SLC26A5, PLD5, OR51M1, SHCBP1L, CIMIP2C, RASAL1, ASCL2, ITGBL1, SLC35F2, TMEM235, TRPM3, CST6, MRC2,
KNCN, LINC01630, HACD4, PNOC, ANP32D, CLEC4G, LOC100631378, BEGAIN, FOLR2, DHDH, NES, LOC340074, GIPC3, LGALS14, OR10Z1, GOLGA8A, SUN3, DNAAF3, MLNR, CHAT, ZNF831, KRTAP16-1, OR2T11, EFNA5, MYT1,
POTEA, CD70, CTHRC1, KLK12, NEFH, KHDRBS2, OR13G1, NHLH2, CMTM2, CHRDL2, OR51I1, OR6C1, LINC00588, ALPL, IL22, CLCA2, TESC, ASCL4, JAM3, ST6GALNAC1, H2BC11, CRISP2, DRAXIN, OR4C3, URAD,
HS3ST3A1, P2RX6, RSPH4A, FCN2, SHISAL2A, SPTB, MMP3, FAM81A, FGF20, FAIM2, OR4D11, POU2F2, GPR85, TUBA1A, AKR1B1, KRT1, ISM2, GABRQ, CIT, OR2W1, GAL3ST4, TSPAN11, RXFP2, PATE2, CEMIP,
CRABP2, PAQR8, LINC00028, VN1R10P, OR5M8, LINC01555, CA12, NFATC4, ZP4, RBFOX1, ZDHHC13, TMEM229A, SPON1, SPMIP5, SLC13A1, ZNF300P1, SYDE1, SLC6A7, MIR548T, LOC100131257, SALL2, OR7A17, PRKACG, CEACAM20, GFRAL,
CRYGN, PYDC1, AVPR1B, SLC9A5, FILIP1, KCNG3, NPFFR1, SMPDL3B, LOX, TMEM151B, PCDHGB1, HHLA1, CD1B, LBX1, KRTAP9-9, DPF1, NTSR2, KCNH4, PCARE, PARVG, NACAD, PIMREG, OR11H6, OR10T2, ARC,
PADI4, PRSS2, EDNRB, MATN3, COL2A1, SNRPN, TTBK1, SLC7A4, SPAG17, S100A7, IRS4, MIR181D, OPRK1, KRTAP24-1, MAP1A, MYZAP, CD3G, SH2D1B, MIR4287, PCDHB11, FBLN5, ENO2, TTC9B, OR6C6, OR4K13,
OR4E2, WNK2, RNF39, FCRL1, C5orf52, FLJ22184, EMB, PNMA8A, FMN1, NKAIN2, SLC24A2, ZNF681, AP3B2, CIMAP1D, DNAH10, DLC1, CCBE1, CYP4B1, MT3, ABCC8, PART1, CALD1, FPR2, TSPAN2, OR1L3,
OR1L1, CNTN5, PLXDC1, OPRM1, CALHM4, MMP28, CST9L, ST8SIA5, ZNF114, LOC728392, EXOC3L2, SLITRK2, SNORD114-28, CNTNAP2, LOC646862, FSCN2, MIR424, OBSCN, COL9A2, OR8U1, B3GNT3, FSTL4, LOC100130673, OR4K14, CCL1,
SSTR3, IFI27L2, NTS, LOC100500773, PADI6, SORCS3, IL16, SNORD113-1, PTPRR, PPP1R3A, DCT, KLK13, RECK, CEP126, IFNW1, MIR585, MFAP5, HS3ST5, GPR20, LOC100506178, MIR496, UCN, OR2A25, PLK5, OR52D1,
LOC149950, EDN1, FGF14, PNLIPRP1, MIR4715, RTKN2, LOC644189, SKAP2, TCF4, HAGHL, CFAP107, DYNAP, TP53AIP1, CBY2, ZNF14, EML2, THEMIS2, ARSI, KRT71, KCNA5, OR8U8, DBH, LINC00226, MIAT, ABHD12B,
OR6C4, PCDHB4, OR4M1, MS4A4A, MS4A2, GPX8, ZNF835, CCN3, KLHL1, KRTAP19-4, LINC00442, HCAR1, ZNF549, PRL, OR10V2P, LINC00336, HEMGN, TRPA1, COCH, LOC285626, TFAP2E, CFAP300, GJA5, NMUR2, OR5AU1,
OR51B2, ARHGAP36, MIR181B1, KRTAP2-2, GTSF1, ACHE, PIP, ITGB4, OR2AT4, ASB2, SPRR2A, CFAP161, CRTAM, CLEC11A, OR14I1, SLC7A3, H3C7, DDN, NDP, MIR137, LINC02860, SPINT1, ZPBP2, EFNB2, KRTAP4-8,
CFTR, MIR489, KCNK3, JPH2, LIPN, LINC00320, C12orf42, OR2K2, ITGB8, CBR3, EVI5, C1QTNF4, ARX, LINC00520, SVOP, LOC341056, C6orf132, OR2F2, OR1F1, CD72, SPZ1, TSPEAR, FERD3L, CD48, OR8S1,
KIAA0087, PCDHB3, GNGT1, CHST6, TRIM7, UPK3A, COL1A2, IL19, MAD2L2, NAALAD2, MIR181A1, MIR503, KRTAP2-1, TRIM17, RHOBTB1, MIR4752, MIR518A2, BPIFB1, OR6K3, MIR31, PCDHB2, LCE2A, ZNF347, ADAMTS18, KLRC1,
OR10J3, NANOS2, KRT15, HDAC9, DLL3, MIR892A, OR1S1, MIR411, PCDH15, MTNR1B
